Set: cho
Species: Homo sapiens
Database: Harmonizome dataset GeneRIF Biological Term Annotations
Set type: biological term
Association: gene-biological term associations from literature-supported statements describing functions of genes
Measurement: association by literature curation

Genes (64):
- AGER (advanced glycosylation end-product specific receptor)
- ALB (albumin)
- ANGPT2 (angiopoietin 2)
- BMP2 (bone morphogenetic protein 2)
- CCL1 (C-C motif chemokine ligand 1)
- CCL5 (C-C motif chemokine ligand 5)
- CCR1 (C-C motif chemokine receptor 1)
- CD9 (CD9 molecule)
- CDKL3 (cyclin dependent kinase like 3)
- CELF1 (CUGBP Elav-like family member 1)
- CERK (ceramide kinase)
- CLIC1 (CLIC family member 1)
- COX15 (cytochrome c oxidase assembly factor COX15)
- CSNK2A1 (casein kinase 2 alpha 1)
- CSNK2B (casein kinase 2 beta)
- CYP3A4 (cytochrome P450 family 3 subfamily A member 4)
- DCSTAMP (dendrocyte expressed seven transmembrane protein)
- DHDDS (dehydrodolichyl diphosphate synthase subunit)
- DRD4 (dopamine receptor D4)
- EPO (erythropoietin)
- FURIN (furin, paired basic amino acid cleaving enzyme)
- GP9 (glycoprotein IX platelet)
- GPBAR1 (G protein-coupled bile acid receptor 1)
- GPER1 (G protein-coupled estrogen receptor 1)
- GPR119 (G protein-coupled receptor 119)
- GPR174 (G protein-coupled receptor 174)
- HAMP (hepcidin antimicrobial peptide)
- HEPACAM (hepatic and glial cell adhesion molecule)
- HS3ST5 (heparan sulfate-glucosamine 3-sulfotransferase 5)
- HTR1A (5-hydroxytryptamine receptor 1A)
- HTR2A (5-hydroxytryptamine receptor 2A)
- HTR2C (5-hydroxytryptamine receptor 2C)
- IDO1 (indoleamine 2,3-dioxygenase 1)
- IL6 (interleukin 6)
- ITGAM (integrin subunit alpha M)
- ITGB2 (integrin subunit beta 2)
- ITGB3 (integrin subunit beta 3)
- KCNJ10 (potassium inwardly rectifying channel subfamily J member 10)
- KCNQ2 (potassium voltage-gated channel subfamily Q member 2)
- KCNQ3 (potassium voltage-gated channel subfamily Q member 3)
- LGALS8 (galectin 8)
- LTB4R (leukotriene B4 receptor)
- MAPT (microtubule associated protein tau)
- MCHR2 (melanin concentrating hormone receptor 2)
- MLNR (motilin receptor)
- NOTCH1 (notch receptor 1)
- NPY2R (neuropeptide Y receptor Y2)
- NTM (neurotrimin)
- PIK3CG (phosphatidylinositol-4,5-bisphosphate 3-kinase catalytic subunit gamma)
- PTP4A3 (protein tyrosine phosphatase 4A3)
- RAP1A (RAP1A, member of RAS oncogene family)
- RARG (retinoic acid receptor gamma)
- SCARB1 (scavenger receptor class B member 1)
- SCN4A (sodium voltage-gated channel alpha subunit 4)
- SELE (selectin E)
- SLC26A2 (solute carrier family 26 member 2)
- TACR1 (tachykinin receptor 1)
- TGFA (transforming growth factor alpha)
- TLN1 (talin 1)
- TLR2 (toll like receptor 2)
- TLR4 (toll like receptor 4)
- TPP1 (tripeptidyl peptidase 1)
- XBP1 (X-box binding protein 1)
- XRCC1 (X-ray repair cross complementing 1)
